Gene set: Beta2 integrin cell surface interactions
Species: Homo sapiens
Database: Harmonizome dataset PID Pathways
Link: http://public.ndexbio.org/#/network/95b6b434-618d-11e5-8ac5-06603eb7f303
Set type: pathway
Association: protein-pathway associations from curated pathways
Measurement: association by literature curation

Genes (29):
- C3 (complement C3)
- CCN1 (cellular communication network factor 1)
- CD40LG (CD40 ligand)
- F10 (coagulation factor X)
- F11R (F11 receptor)
- FCGR2A (Fc gamma receptor IIa)
- FGA (fibrinogen alpha chain)
- FGB (fibrinogen beta chain)
- FGG (fibrinogen gamma chain)
- GP1BA (glycoprotein Ib platelet subunit alpha)
- ICAM1 (intercellular adhesion molecule 1)
- ICAM2 (intercellular adhesion molecule 2)
- ICAM3 (intercellular adhesion molecule 3)
- ICAM4 (intercellular adhesion molecule 4 (Landsteiner-Wiener blood group))
- ITGAD (integrin subunit alpha D)
- ITGAL (integrin subunit alpha L)
- ITGAM (integrin subunit alpha M)
- ITGAX (integrin subunit alpha X)
- ITGB2 (integrin subunit beta 2)
- JAM3 (junctional adhesion molecule 3)
- KNG1 (kininogen 1)
- PLAT (plasminogen activator, tissue type)
- PLAU (plasminogen activator, urokinase)
- PLAUR (plasminogen activator, urokinase receptor)
- PROC (protein C, inactivator of coagulation factors Va and VIIIa)
- SPON2 (spondin 2)
- TGFBI (transforming growth factor beta induced)
- THY1 (Thy-1 cell surface antigen)
- VCAM1 (vascular cell adhesion molecule 1)
